Iridocyclitis
Homo sapiens, Enrichr library DisGeNET

Set type: genes associated with a disease
Resource: https://www.disgenet.org

Genes (14):
STAT4 HLA-C PTPN2 NOD2 CD247 TYK2 HLA-DPB1 ANKRD55 CTLA4 NDEL1 DEK IL2RA PTPN22 IL2RB
